negative regulation of amino acid metabolic process
Macaca mulatta, Gene Ontology annotations

Any process that stops, prevents, or reduces the frequency, rate or extent of the chemical reactions and pathways involving amino acid.

Identifier: GO:0045763
Synonyms: down regulation of amino acid metabolic process; down-regulation of amino acid metabolic process; downregulation of amino acid metabolic process; negative regulation of amino acid metabolism
Parent terms: is a regulation of amino acid metabolic process; is a negative regulation of metabolic process
Regulates: negatively regulates amino acid metabolic process
Child terms with annotated genes: negative regulation of arginine catabolic process (1); negative regulation of amino acid biosynthetic process (3)
Aspect: biological process
Evidence codes: IEA electronic annotation

Genes annotated directly (1):
- BCKDK (branched chain keto acid dehydrogenase kinase): involved in, IEA

Further genes annotated to more specific terms (3):
ATCAY ATP2B4 GLS
